# STAT3 (signal transducer and activator of transcription 3)

Organism: Homo sapiens
Source: ChEA3 tissue library, hematopoietic
Content: genes co-expressed with the factor in samples of this tissue

Co-expressed genes (300):
OR1D2, OR2A15P, OR4K13, RPL7AP31, AC067945.3, RP11-548K23.11, TRPC6P1, MSN, SLC2A3, USP9YP5, PLEKHO2, SLC6A6, MYO5A, DPPA5, RPL21P110, NOTCH1, STX3, ADGRG3, DYSF, RIN3, SHLD2, MGAM, RP11-632K21.3, RFLNB, MAPK14,
H2AB1, FURIN, AC018755.18, NBEAL2, APMAP, TPM3, MYH9, CASTOR2, SEC14L1, RP11-127H13.1, S100P, CTD-2235C13.1, UBQLN1, PXN, SERPINB1, FMNL1, OR1D4, SAMSN1, AF011889.5, SBNO2, RP11-313P13.4, HNRNPK, LRRC4, CSNK1D, PGD,
CH17-264B6.4, GLUL, ARRB2, TGFB1, TAGLN2, RAB42P1, KLHL10, FERMT3, CLIC1, HOXA1, TKT, ARFGEF2, AMPD3, RP11-46I8.4, GCA, UNC13D, RAB1B, RHOG, GPR101, SH3BP5L, TLN1, RP11-325M4.2, ANXA3, USP20, CNN2,
ITGAM, F11R, AGAP2, GNAI2, RP11-476M19.1, RNF166, MAPKAPK3, LCP1, TFE3, BPI, LASP1, ANPEP, S100A8, RP11-813B8.2, NCF2, ZYX, PTPN1, MBOAT7, OR1D5, VASP, HMGB3P15, AC004911.2, RP11-571E6.1, TNRC18, B4GALT5,
PML, FTH1P1, TNFRSF10C, GBP2, TGOLN2, XIRP1, HLA-A, ENO1, FAM194C, SF3A1, CTDSP2, ARL8A, CMTR1, RP11-206L10.2, ICAM3, S100A9, G6PD, PLEKHM2, RP3-355L5.3, ACVR1, ANXA11, LTF, EFHD2, ARG1, FMC1-LUC7L2,
GLT1D1, PKM, FAM204BP, PORCN, ITM2B, WDR1, RNF19B, CR1, EIF4G2, GPR84, UGT1A8, MYO1F, OLFM3, KSR1, F5, ATP5PBP5, WAS, ACSL1, KDM6B, TFF1, PFKFB3, ACTB, DENND5A, HLA-E, CEACAM3,
CYP4F2, KLF10, RPL6P8, CSGALNACT2, YWHAEP5, CSF3R, PGLYRP1, ELF4, KLRC3, AL513122.1, CCIN, TPM4, FBXL9P, MYO9B, HLA-C, PHC2, NFKBIA, CALR, MAX, ARHGAP9, TNIP1, LMTK1, WIPF1, AGPAT2, PYHIN5P,
RP11-359M6.2, EPHB6, EEPD1, MACROH2A1, HP, GATA2, ARHGEF2, ATP6AP1, C3AR1, FLII, RAB32, PPM1F, LILRA3, CSAD, SPEN, ADAM8, PADI4, RPL30P13, PTGS2, CDC42SE1, ADAMTSL4, MMP25, CTSD, PLEK, PBX4,
RPL11, IKBKGP1, CYBB, LSS, FBRS, AQP9, CD80, CAP1, ZBTB7B, AL365273.1, CFL1, LCN2, VNN2, STK10, STAT5B, FADS2, ABHD2, NDOR1, CSTF2T, MXD1, AC005255.6, CORO1A, CIC, ORM1, OR2C3,
NCF4, PNPLA2, GBA1, RALGDS, POLR2A, GYG1, LRRK2, FYB1, KDM5C, EHD1, MNDA, ANXA6, RTEL1P1, ITPRID2, GAPDH, ACTN4, CEACAM6, FZD9, DOP1A, WDR45B, IFNGR2, SPI1, SREBF2, SPDEF, FADS1,
UBC, JDP2, PECAM1, SERPING1, KIF21B, BRD1, PHRF1, PREX1, OLFM4, MARK2, PTGS1, SMARCD1, NCF1B, MCEMP1, RP11-274B21.4, LUZP4, ZNF467, DNASE1L1, ABCA13, AGTPBP1, TSSK3, GTPBP1, OSGIN2, RP11-379K17.9, EIF1P4,
TMC8, DHCR7, GRIK5, PELI1, PFN1, SLA, DUSP13B, ATXN1L, DNTTIP1, C17orf107, AC013264.1, ADHFE1, FLNA, ASAH1, PBX2, CLEC1B, ESYT1, CDA, FAM157A, NAMPT, H1-0, NUTM2D, DNAJC5, KMT2D, CPSF7
